GO term: single-species biofilm formation
Species: Pseudomonas aeruginosa PAO1
Database: Gene Ontology annotations
Description: A process in which planktonically growing microorganisms of the same species grow at a liquid-air interface or on a solid substrate under the flow of a liquid and produce extracellular polymers that facilitate matrix formation, resulting in a change in the organisms' growth rate and gene transcription.
Identifier: GO:0044010
Parent terms: is a biofilm formation; is a biological process involved in intraspecies interaction between organisms
Child terms with annotated genes: single-species submerged biofilm formation (20)
Aspect: biological process
Evidence codes: IBA biological aspect of ancestor; IDA direct assay; IMP mutant phenotype

Genes annotated directly (49):
- alg44 (alginate biosynthesis protein Alg44): involved in, IDA PMID:16797016
- algD (GDP-mannose 6-dehydrogenase AlgD): involved in, IDA PMID:7521247
- algX (alginate biosynthesis protein AlgX): involved in, IDA PMID:15489449
- bifA (protein BifA): involved in, IMP PMID:17586641
- clpP1: involved in, IMP PMID:22123702
- estA (esterase): involved in, IMP PMID:17631636
- fgtA (flagellar glycosyl transferase FgtA): involved in, IBA
- lasB (elastase LasB): involved in, IMP PMID:18245294
- lecB (fucose-binding lectin PA-IIL): involved in, IDA PMID:15870442
- lon (Lon protease): involved in, IMP PMID:17259618
- migA (alpha-1,6-rhamnosyltransferase MigA): involved in, IDA PMID:19717596
- PA0428 (ATP-dependent RNA helicase): involved in, IMP PMID:17158671
- PA0691 (hypothetical protein): involved in, IMP PMID:21696457
- PA1006 (hypothetical protein): involved in, IMP PMID:23409004
- PA1390 (glycosyl transferase family protein): involved in, IBA
- PA4332 (hypothetical protein): involved in, IMP PMID:17586642
- PA4624 (hypothetical protein): involved in, IMP PMID:20088866
- PA4625 (hypothetical protein): involved in, IDA PMID:20088866
- PA4698 (hypothetical protein): involved in, IBA
- PA5208 (hypothetical protein): involved in, IMP PMID:17158671
- PA5346 (hypothetical protein): involved in, IMP PMID:15231779
- pelA (hypothetical protein): involved in, IMP PMID:23504011
- pelB (pellicle/biofilm biosynthesis protein PelB): involved in, IMP PMID:22176658
- pelC (pellicle/biofilm biosynthesis outer membrane protein PelC): involved in, IMP PMID:22176658
- pelD (pellicle/biofilm biosynthesis protein PelD): involved in, IMP PMID:22176658
- pelE (pellicle/biofilm biosynthesis protein PelE): involved in, IMP PMID:22176658
- pelF (pellicle/biofilm biosynthesis glycosyltransferase PelF): involved in, IDA PMID:23435893
- pelG (pellicle/biofilm biosynthesis Wzx-like polysaccharide transporter PelG): involved in, IMP PMID:22176658
- pfpI (protease PfpI): involved in, IMP PMID:22123702
- ppx (exopolyphosphatase): involved in, IMP PMID:24275100
- pslA (biofilm formation protein PslA): involved in, IDA PMID:19659934
- pslB (biofilm formation protein PslB): involved in, IDA PMID:19659934
- pslC (biofilm formation protein PslC): involved in, IDA PMID:19659934; IBA
- pslD (biofilm formation protein PslD): involved in, IMP PMID:16598021; IDA PMID:23657259
- pslE (biofilm formation protein PslE): involved in, IDA PMID:19659934
- pslF (biofilm formation protein PslF): involved in, IDA PMID:19659934
- pslG (biofilm formation protein PslG): involved in, IDA PMID:19659934
- pslH (biofilm formation protein PslH): involved in, IDA PMID:19659934
- pslI (biofilm formation protein PslI): involved in, IDA PMID:19659934
- pslJ (biofilm formation protein PslJ): involved in, IDA PMID:19659934
- pslK (biofilm formation protein PslL): involved in, IDA PMID:19659934
- pslL (hypothetical protein): involved in, IDA PMID:19659934
- pstS (phosphate ABC transporter substrate-binding protein): involved in, IMP PMID:25223609
- purN (phosphoribosylglycinamide formyltransferase): involved in, IMP PMID:17158671
- pvdQ (acyl-homoserine lactone acylase PvdQ): involved in, IMP PMID:19778968
- tonB: involved in, IMP PMID:17623027
- wapR (alpha-1,3-rhamnosyltransferase WapR): involved in, IDA PMID:19717596
- wbpJ (glycosyl transferase WbpJ): involved in, IDA PMID:24412364
- xcpU (type II secretion system protein H): involved in, IMP PMID:17158671

Complexes and other annotated entities (1):
- Fucose-binding lectin II complex: involved in, IDA PMID:15870442

Further genes annotated to more specific terms (17):
PA5487 PA2870 PA4843 PA1851 cupC1 pilA PA3177 cupB6 PA1107 PA5284 PA0169 typA PA3343 wspR cupB1 PA0290 cupA1
